microRNA: mmu-miR-7661-5p
Species: Mus musculus
Database: DIANA-TarBase v9

Targets supported by HITS-CLIP (6):
Diaph1 Sult4a1 Klf6 Fbxw2 Igf2bp3 Ssbp3
